cerebellar hyplasia/atrophy, epilepsy, and global developmental delay
Homo sapiens, Rat Genome Database disease ontology annotations

A syndrome with a cerebellar malformation as a major feature characterized by cerebellar hypoplasia, bilateral retinal pigmentary changes, intellectual disability that can range from mild to moderate and pronounced language development delay. It presents with early developmental delay, central and peripheral non-progressive visual impairment or asymptomatic retinal changes, hypotonia, non-progressive ataxia and nystagmus.

Identifier: DOID:0070339
Synonyms: ISOLATED CEREBELLAR HYPOPLASIA/AGENESIS; OXR1-RELATED CONDITION
Parent terms: is a cerebellar hypoplasia; is a syndrome
Evidence codes: IAGP association of genotype and phenotype

Genes annotated directly (1):
- OXR1 (oxidation resistance 1): IAGP from OMIM; IAGP from ClinVar PMID:25741868
